Transcription factor: SNAI2 (snail family transcriptional repressor 2) (part 3 of 4)
Species: Homo sapiens
Database: TFLink, small- and large-scale evidence

Targets, continued:
MRM1, MRM2, MRM3, MRNIP, MROH1, MROH6, MROH8, MRPL1, MRPL11, MRPL12, MRPL13, MRPL14, MRPL16, MRPL17, MRPL18, MRPL19, MRPL20, MRPL21, MRPL22, MRPL24, MRPL27, MRPL28, MRPL3, MRPL30, MRPL33,
MRPL34, MRPL36, MRPL37, MRPL38, MRPL39, MRPL4, MRPL40, MRPL43, MRPL44, MRPL46, MRPL47, MRPL48, MRPL49, MRPL51, MRPL52, MRPL53, MRPL54, MRPL55, MRPL57, MRPL58, MRPS10, MRPS11, MRPS12, MRPS14, MRPS16,
MRPS17, MRPS18A, MRPS18C, MRPS2, MRPS21, MRPS22, MRPS23, MRPS24, MRPS26, MRPS27, MRPS30, MRPS31, MRPS34, MRPS5, MRRF, MRS2, MRTFA, MRTFB, MRTO4, MSANTD2, MSANTD3, MSANTD4, MSC, MSH2, MSH3,
MSH4, MSH5, MSI1, MSI2, MSLN, MSLNL, MSMO1, MSMP, MSRA, MSRB1, MSRB2, MST1, MST1R, MT-ND1, MT-ND2, MT1E, MT1F, MT1X, MT2A, MT3, MTA1, MTA2, MTA3, MTAP, MTBP,
MTCH1, MTCH2, MTCL1, MTCL2, MTCP1, MTDH, MTERF1, MTERF3, MTERF4, MTF2, MTFMT, MTFP1, MTFR1, MTFR2, MTG2, MTHFD1, MTHFD1L, MTHFD2, MTHFD2L, MTHFR, MTHFS, MTHFSD, MTIF2, MTIF3, MTMR1,
MTMR10, MTMR11, MTMR14, MTMR3, MTMR4, MTMR7, MTMR8, MTMR9, MTNAP1, MTNR1A, MTNR1B, MTO1, MTOR, MTPAP, MTPN, MTR, MTRES1, MTRF1, MTRFR, MTSS1, MTSS2, MTTP, MTURN, MTUS1, MTUS2,
MTX1, MTX2, MTX3, MUC1, MUC15, MUC20, MUCL1, MUL1, MUSK, MVB12A, MVB12B, MVD, MVK, MVP, MX1, MX2, MXD1, MXD3, MXD4, MXI1, MXRA7, MXRA8, MYADML2, MYB, MYBBP1A,
MYBL1, MYBL2, MYBPC1, MYBPC2, MYBPC3, MYC, MYCBP2, MYCBPAP, MYCL, MYD88, MYDGF, MYEF2, MYEOV, MYG1, MYH10, MYH11, MYH7B, MYH9, MYL11, MYL12A, MYL12B, MYL2, MYL4, MYL5, MYL6,
MYL6B, MYL7, MYLIP, MYLK, MYLK2, MYLK3, MYMX, MYO15A, MYO15B, MYO18A, MYO18B, MYO19, MYO1A, MYO1B, MYO1C, MYO1D, MYO1E, MYO1F, MYO1H, MYO5A, MYO5B, MYO5C, MYO6, MYO7A, MYO7B,
MYO9B, MYOCD, MYOM3, MYORG, MYOT, MYPOP, MYRF, MYRIP, MYSM1, MYZAP, MZB1, MZF1, MZT2A, MZT2B, N4BP1, N4BP2, N4BP2L1, N4BP2L2, N4BP3, NAA10, NAA15, NAA30, NAA35, NAA38, NAA40,
NAA50, NAA60, NAAA, NAALADL2, NAB1, NAB2, NABP1, NABP2, NACA, NACAD, NACC1, NACC2, NADK, NADK2, NADSYN1, NAE1, NAF1, NAGA, NAGK, NAGPA, NAGS, NAIF1, NALF1, NALF2, NANOS1,
NANOS3, NANS, NAP1L3, NAP1L5, NAPA, NAPG, NAPRT, NARF, NARS1, NAT1, NAT16, NAT9, NATD1, NAV1, NAV2, NAV3, NAXD, NBEA, NBEAL1, NBEAL2, NBL1, NBN, NBPF1, NBPF12, NBPF26,
NBPF3, NBR1, NCALD, NCAM1, NCAPD2, NCAPD3, NCAPG, NCAPG2, NCAPH, NCAPH2, NCBP1, NCBP2, NCBP2AS2, NCBP2L, NCBP3, NCCRP1, NCDN, NCEH1, NCF4, NCK1, NCK2, NCKAP1, NCKAP5, NCKIPSD, NCLN,
NCMAP, NCOA1, NCOA2, NCOA4, NCOA5, NCOA6, NCOA7, NCOR1, NCOR2, NCR3LG1, NCS1, NDC1, NDC80, NDE1, NDEL1, NDFIP1, NDFIP2, NDOR1, NDRG1, NDRG2, NDRG3, NDRG4, NDST1, NDST2, NDST3,
NDUFA10, NDUFA11, NDUFA12, NDUFA3, NDUFA6, NDUFA9, NDUFAB1, NDUFAF1, NDUFAF3, NDUFAF5, NDUFAF6, NDUFAF7, NDUFAF8, NDUFB1, NDUFB11, NDUFB3, NDUFB6, NDUFB7, NDUFB8, NDUFB9, NDUFC1, NDUFC2, NDUFC2-KCTD14, NDUFS2, NDUFS3,
NDUFS6, NDUFS7, NDUFS8, NDUFV1, NDUFV3, NEB, NEBL, NECAB2, NECAB3, NECAP1, NECAP2, NECTIN1, NECTIN2, NECTIN3, NECTIN4, NEDD1, NEDD4, NEDD4L, NEDD8, NEDD8-MDP1, NEFH, NEFM, NEGR1, NEIL1, NEIL2,
NEIL3, NEK10, NEK11, NEK2, NEK4, NEK5, NEK6, NEK7, NEK8, NEK9, NELFA, NELFB, NELFCD, NEMF, NEMP1, NEMP2, NEO1, NES, NET1, NETO1, NETO2, NEU1, NEU2, NEURL1, NEURL3,
NEURL4, NEUROD1, NF1, NFAT5, NFATC1, NFATC2, NFATC2IP, NFATC3, NFATC4, NFE2, NFE2L1, NFE2L2, NFE2L3, NFIA, NFIB, NFIC, NFIL3, NFIX, NFKB1, NFKB2, NFKBIA, NFKBIB, NFKBID, NFKBIL1, NFKBIZ,
NFS1, NFU1, NFX1, NFYC, NGDN, NGEF, NGF, NGFR, NGLY1, NGRN, NHEJ1, NHERF1, NHERF2, NHLH1, NHLRC1, NHLRC2, NHLRC3, NHLRC4, NHS, NHSL1, NHSL3, NIBAN2, NIBAN3, NICN1, NICOL1,
NID1, NID2, NIM1K, NIN, NINJ1, NINL, NIP7, NIPAL1, NIPAL2, NIPAL3, NIPAL4, NIPBL, NIPSNAP1, NIPSNAP2, NIPSNAP3B, NISCH, NIT1, NIT2, NKAIN1, NKAIN2, NKAIN4, NKAP, NKD1, NKIRAS2, NKPD1,
NKRF, NKTR, NKX2-1, NKX2-5, NKX3-1, NKX6-2, NLE1, NLGN1, NLGN3, NLK, NLRC5, NLRP1, NLRP5, NLRX1, NMB, NMBR, NMD3, NME1, NME2, NME3, NME6, NME7, NME9, NMNAT1, NMNAT2,
NMNAT3, NMRAL1, NMRK1, NMRK2, NMT1, NMT2, NMU, NNMT, NOB1, NOC2L, NOC3L, NOC4L, NOCT, NOG, NOL10, NOL11, NOL3, NOL4, NOL4L, NOL7, NOL8, NOLC1, NOM1, NOMO1, NOMO2,
NOMO3, NONO, NOP2, NOP53, NOP56, NOP58, NOP9, NOPCHAP1, NOS1AP, NOSIP, NOTCH1, NOTCH2NLA, NOTO, NOTUM, NOVA1, NOXA1, NOXO1, NPAS1, NPAS2, NPAS3, NPAS4, NPB, NPC1, NPC2, NPDC1,
NPEPL1, NPEPPS, NPFFR1, NPHP1, NPHP3, NPHP4, NPHS1, NPIPB2, NPIPB8, NPLOC4, NPM1, NPM2, NPNT, NPPA, NPPB, NPPC, NPR1, NPR2, NPR3, NPRL2, NPRL3, NPTN, NPTX1, NPW, NPY1R,
NPY2R, NQO1, NR1D1, NR1H2, NR1H3, NR2C1, NR2C2, NR2C2AP, NR2E3, NR2F2, NR2F6, NR3C1, NR3C2, NR4A1, NR4A2, NR4A3, NR5A2, NRBP2, NREP, NRF1, NRG1, NRG2, NRG3, NRG4, NRGN,
NRIP2, NRIP3, NRK, NRL, NRN1, NRN1L, NRP1, NRP2, NRROS, NRTN, NRXN1, NRXN2, NRXN3, NSA2, NSD1, NSD2, NSFL1C, NSG2, NSL1, NSMAF, NSMCE1, NSMCE2, NSMCE3, NSMCE4A, NSMF,
NSUN2, NSUN3, NSUN4, NSUN5, NSUN6, NSUN7, NT5C2, NT5C3A, NT5C3B, NT5DC1, NT5DC2, NT5DC3, NT5E, NT5M, NTAN1, NTF4, NTHL1, NTM, NTMT1, NTMT2, NTN3, NTN4, NTNG1, NTNG2, NTPCR,
NTRK1, NTRK2, NTRK3, NTSR1, NUAK1, NUAK2, NUB1, NUBP1, NUBP2, NUBPL, NUCB2, NUCLEOLIN, NUDC, NUDCD1, NUDCD2, NUDCD3, NUDT1, NUDT12, NUDT14, NUDT15, NUDT16, NUDT16L1, NUDT17, NUDT19, NUDT2,
NUDT21, NUDT22, NUDT3, NUDT4, NUDT4B, NUDT5, NUDT7, NUDT8, NUF2, NUFIP1, NUFIP2, NUMA1, NUMB, NUMBL, NUP107, NUP133, NUP155, NUP160, NUP210, NUP210L, NUP214, NUP42, NUP43, NUP50, NUP54,
NUP58, NUP62, NUP62CL, NUP85, NUP88, NUP93, NUP98, NUSAP1, NVL, NWD1, NXF1, NXN, NXNL2, NXPE1, NXPH3, NXPH4, NXT1, NYAP1, OAS3, OASL, OAT, OAZ1, OAZ2, OBSCN, OBSCN-AS1,
OBSL1, OCC1, OCEL1, OCIAD2, OCLN, OCM, ODAD2, ODAD4, ODC1, ODF2L, ODR4, OFD1, OGA, OGDH, OGDHL, OGFOD1, OGFOD2, OGFOD3, OGFR, OGFRL1, OGT, OIP5, OLA1, OLFM2, OLFML2A,
OLFML2B, OLIG1, OLIG2, OMP, ONECUT1, OPA1, OPA3, OPHN1, OPLAH, OPN3, OPRK1, OPRL1, OPTN, OR10S1, OR13C3, OR13J1, OR4D2, OR9A4, ORAI1, ORAI2, ORC2, ORC3, ORC4, ORC5, ORC6,
ORMDL1, ORMDL2, ORMDL3, OS9, OSBP2, OSBPL10, OSBPL11, OSBPL1A, OSBPL2, OSBPL3, OSBPL5, OSBPL8, OSBPL9, OSCAR, OSCP1, OSGEP, OSGEPL1, OSGIN1, OSGIN2, OSR1, OSR2, OSTF1, OSTM1, OTOA, OTOP2,
OTOR, OTP, OTUB1, OTUD1, OTUD3, OTUD4, OTUD5, OTUD6B, OTUD7A, OTUD7B, OTULIN, OTULINL, OTX1, OVCH1, OVOL1, OVOL2, OXCT1, OXGR1, OXLD1, OXNAD1, OXR1, OXSM, OXSR1, OXT, OXTR,
P2RX1, P2RX2, P2RX4, P2RX5, P2RY1, P2RY2, P2RY6, P3H1, P3H2, P3H3, P3H4, P4HA1, P4HA2, P4HB, P4HTM, PA2G4, PAAF1, PABIR2, PABIR3, PABPC1, PABPC1L, PABPC4, PABPN1, PABPN1L, PACC1,
PACRG, PACRGL, PACS1, PACS2, PACSIN1, PACSIN2, PACSIN3, PADI1, PADI2, PADI4, PAF1, PAFAH1B1, PAFAH1B2, PAFAH1B3, PAFAH2, PAG1, PAICS, PAIP1, PAIP2B, PAK1, PAK1IP1, PAK3, PAK6, PALB2, PALD1,
PALLD, PALM, PALM2AKAP2, PALS1, PALS2, PAM, PAM16, PAMR1, PAN2, PAN3, PANK1, PANK2, PANK3, PANK4, PANO1, PANX1, PANX2, PAOX, PAPLN, PAPOLA, PAPSS1, PAQR3, PAQR4, PAQR9, PARD3,
PARD3B, PARD6A, PARD6B, PARD6G, PARG, PARK7, PARL, PARP1, PARP10, PARP12, PARP14, PARP16, PARP2, PARP3, PARP4, PARP6, PARP8, PARP9, PARVB, PARVG, PASK, PATJ, PATL1, PATL2, PATZ1,
PAWR, PAX5, PAX6, PAX8, PAX9, PAXBP1, PAXIP1, PAXX, PBLD, PBRM1, PBX1, PBX2, PC, PCBD1, PCBD2, PCBP1, PCBP2, PCBP3, PCBP4, PCCA, PCCB, PCDH1, PCDH10, PCDH15, PCDH17,
PCDH7, PCDH8, PCDH9, PCDHAC2, PCDHGB6, PCDHGC5, PCED1B, PCF11, PCGF1, PCGF2, PCGF5, PCID2, PCIF1, PCK2, PCLAF, PCLO, PCM1, PCMTD1, PCMTD2, PCNA, PCNP, PCNT, PCNX1, PCNX2, PCNX3,
PCP2, PCP4, PCSK1, PCSK4, PCSK7, PCYOX1L, PCYT1A, PCYT2, PDCD1, PDCD10, PDCD11, PDCD2, PDCD2L, PDCD5, PDCD6, PDCD6IP, PDCD7, PDCL3, PDE11A, PDE12, PDE1B, PDE2A, PDE4A, PDE4C, PDE4D,
PDE5A, PDE6B, PDE6D, PDE7B, PDE8A, PDE8B, PDF, PDGFA, PDGFB, PDGFC, PDGFD, PDGFRA, PDGFRL, PDHA1, PDHB, PDHX, PDIA3, PDIA4, PDIA5, PDIA6, PDIK1L, PDK1, PDK2, PDK3, PDK4,
PDLIM1, PDLIM2, PDLIM3, PDLIM4, PDLIM5, PDLIM7, PDP1, PDPN, PDPR, PDRG1, PDS5A, PDS5B, PDSS1, PDSS2, PDXDC1, PDXK, PDXP, PDZD2, PDZD7, PDZD9, PDZK1IP1, PEAK1, PEAR1, PEBP1, PEDS1,
PEDS1-UBE2V1, PEF1, PEG10, PELI2, PELO, PEMT, PENK, PER1, PER2, PER3, PERCC1, PERM1, PERP, PES1, PET117, PEX1, PEX10, PEX11A, PEX11G, PEX12, PEX13, PEX14, PEX16, PEX2, PEX26,
PEX3, PEX39, PEX5, PEX5L, PEX7, PFAS, PFDN1, PFDN2, PFKFB2, PFKFB3, PFKFB4, PFKL, PFKP, PFN1, PFN2, PFN3, PGAM1, PGAM2, PGAM5, PGAP1, PGAP2, PGAP3, PGAP6, PGBD2, PGBD3,
PGBD4, PGBD5, PGCKA1, PGD, PGGHG, PGGT1B, PGLS, PGLYRP4, PGM2, PGM2L1, PGM3, PGPEP1, PGRMC2, PGS1, PHACTR3, PHACTR4, PHAF1, PHB1, PHB2, PHC1, PHC2, PHC3, PHETA1, PHF10, PHF11,
PHF12, PHF19, PHF2, PHF20, PHF20L1, PHF21A, PHF23, PHF5A, PHF6, PHF7, PHF8, PHGDH, PHGR1, PHIP, PHKA1, PHKA2, PHKB, PHLDA3, PHLDB1, PHLDB2, PHLDB3, PHLPP1, PHLPP2, PHOSPHO2, PHOX2A,
PHPT1, PHTF1, PHTF2, PHYH, PHYHD1, PHYHIP, PHYHIPL, PHYKPL, PI16, PI4K2A, PI4K2B, PI4KA, PIAS1, PIAS2, PIAS4, PIBF1, PICALM, PICK1, PIERCE1, PIERCE2, PIEZO1, PIGB, PIGBOS1, PIGG, PIGH,
PIGK, PIGL, PIGM, PIGN, PIGO, PIGP, PIGQ, PIGT, PIGU, PIGX, PIH1D1, PIK3AP1, PIK3C2A, PIK3C2B, PIK3CB, PIK3IP1, PIK3R1, PIK3R2, PIK3R3, PIK3R5, PILRB, PIM2, PIM3, PIN1, PINLYP,
PINX1, PIP4K2B, PIP4K2C, PIP4P1, PIP5K1A, PIP5K1B, PIP5KL1, PIPOX, PIR, PISD, PITHD1, PITPNA, PITPNB, PITPNC1, PITPNM1, PITPNM2, PITPNM3, PITRM1, PITX2, PITX3, PIWIL1, PIWIL2, PIWIL3, PIWIL4, PJVK,
PKD1, PKD1L1, PKD2, PKDCC, PKHD1L1, PKIA, PKIB, PKIG, PKM, PKMYT1, PKN1, PKN2, PKN3, PKNOX1, PKNOX2, PKP1, PKP2, PKP4, PLA2G15, PLA2G2C, PLA2G2E, PLA2G3, PLA2G4A, PLA2G4B, PLA2G4C,
PLA2G4F, PLA2G6, PLAA, PLAAT3, PLAAT4, PLAG1, PLAGL1, PLAGL2, PLAT, PLAU, PLAUR, PLB1, PLBD1, PLBD2, PLCB1, PLCB2, PLCB3, PLCB4, PLCD1, PLCD3, PLCG1, PLCG2, PLCH1, PLCH2, PLCL1,
PLCXD1, PLCXD2, PLD1, PLD2, PLD3, PLD5, PLD6, PLEC, PLEK2, PLEKHA1, PLEKHA2, PLEKHA3, PLEKHA4, PLEKHA5, PLEKHA6, PLEKHA7, PLEKHA8, PLEKHB1, PLEKHB2, PLEKHD1, PLEKHF1, PLEKHF2, PLEKHG1, PLEKHG2, PLEKHG3,
PLEKHG4, PLEKHG5, PLEKHG6, PLEKHG7, PLEKHH1, PLEKHH3, PLEKHJ1, PLEKHM1, PLEKHM2, PLEKHM3, PLEKHN1, PLEKHO1, PLEKHO2, PLGRKT, PLIN3, PLIN5, PLK1, PLK2, PLK3, PLK4, PLK5, PLLP, PLOD1, PLOD2, PLOD3,
PLP2, PLPBP, PLPP1, PLPP2, PLPP3, PLPP4, PLPP5, PLPP6, PLPPR2, PLPPR5, PLRG1, PLS1, PLS3, PLSCR2, PLSCR3, PLSCR4, PLXDC1, PLXNA1, PLXNA2, PLXNA3, PLXNB1, PLXNB2, PLXNB3, PLXNC1, PM20D2,
PMAIP1, PMEL, PMEPA1, PML, PMM1, PMM2, PMP22, PMS1, PMS2, PNCK, PNISR, PNKD, PNKP, PNLDC1, PNMA1, PNMA2, PNMA8A, PNMA8B, PNMA8C, PNN, PNO1, PNP, PNPLA1, PNPLA2, PNPLA4,
PNPLA6, PNPLA7, PNPLA8, PNPO, PNPT1, PNRC1, POC1B, POC5, PODXL, POFUT1, POFUT3, POGK, POGLUT2, POGLUT3, POLA1, POLB, POLD1, POLD2, POLD3, POLD4, POLDIP2, POLDIP3, POLE, POLE4, POLG,
POLG2, POLH, POLK, POLL, POLM, POLN, POLQ, POLR1A, POLR1B, POLR1D, POLR1E, POLR1F, POLR1G, POLR2A, POLR2B, POLR2C, POLR2D, POLR2E, POLR2G, POLR2H, POLR2J, POLR2L, POLR3B, POLR3C, POLR3D,
POLR3E, POLR3F, POLR3G, POLR3GL, POLR3H, POLR3K, POLRMT, POM121, POM121C, POM121L2, POMGNT2, POMK, POMT1, PON2, POP5, POP7, POPDC2, POPDC3, POR, POU2AF1, POU2F1, POU2F2, POU2F3, POU3F1, POU3F2,
POU3F3, POU4F1, POU4F2, POU4F3, POU5F1, POU6F1, PPA1, PPA2, PPAN, PPARA, PPARD, PPARG, PPARGC1A, PPARGC1B, PPAT, PPCDC, PPDPF, PPEF2, PPFIA1, PPFIA3, PPFIA4, PPFIBP1, PPHLN1, PPIA, PPID,
PPIE, PPIF, PPIG, PPIH, PPIL2, PPIL3, PPIL4, PPIL6, PPIP5K2, PPL, PPM1A, PPM1B, PPM1D, PPM1E, PPM1G, PPM1H, PPM1J, PPM1K, PPM1L, PPM1M, PPM1N, PPME1, PPOX, PPP1CA, PPP1CB,
PPP1CC, PPP1R10, PPP1R12A, PPP1R12B, PPP1R13B, PPP1R13L, PPP1R14B, PPP1R14C, PPP1R15A, PPP1R16A, PPP1R16B, PPP1R18, PPP1R1A, PPP1R1B, PPP1R1C, PPP1R2, PPP1R21, PPP1R26, PPP1R2B, PPP1R35, PPP1R37, PPP1R3B, PPP1R3D, PPP1R3E, PPP1R3F,
PPP1R3G, PPP1R7, PPP1R9A, PPP1R9B, PPP2CA, PPP2CB, PPP2R1B, PPP2R2A, PPP2R2C, PPP2R2D, PPP2R3A, PPP2R3B, PPP2R3C, PPP2R5A, PPP2R5B, PPP2R5C, PPP3CA, PPP3CB, PPP3CC, PPP3R1, PPP4R1, PPP4R3A, PPP4R3B, PPP4R4, PPP5C,
PPP5D1P, PPP6C, PPP6R1, PPP6R2, PPP6R3, PPRC1, PPT1, PPT2, PPTC7, PPWD1, PQBP1, PRADC1, PRAG1, PRAM1, PRAP1, PRCC, PRCD, PRCP, PRDM1, PRDM11, PRDM12, PRDM13, PRDM15, PRDM16, PRDM2,
PRDM4, PRDX2, PRDX3, PRDX5, PRELID1, PRELID2, PRELID3A, PRELID3B, PRELP, PREPL, PREX1, PRH1, PRICKLE1, PRICKLE2, PRICKLE4, PRIM2, PRIMPOL, PRKAA2, PRKAB1, PRKAB2, PRKACA, PRKACB, PRKAG2, PRKAR1A, PRKAR1B,
PRKAR2A, PRKAR2B, PRKCA, PRKCD, PRKCE, PRKCG, PRKCH, PRKCI, PRKCSH, PRKCZ, PRKD2, PRKD3, PRKDC, PRKG1, PRKN, PRKRA, PRKRIP1, PRLR, PRM2, PRMT1, PRMT2, PRMT2IP, PRMT5, PRMT7, PRMT9,
PRNP, PROB1, PROCA1, PROCR, PROM1, PROM2, PRORP, PROSER1, PROSER2, PROSER3, PROX1, PROZ, PRPF18, PRPF19, PRPF3, PRPF31, PRPF39, PRPF40A, PRPF40B, PRPF6, PRPH, PRPH2, PRPSAP1, PRPSAP2, PRR11,
PRR12, PRR13, PRR14, PRR14L, PRR15, PRR15L, PRR18, PRR19, PRR22, PRR25, PRR27, PRR3, PRR34, PRR35, PRR36, PRR4, PRR5-ARHGAP8, PRR5L, PRR7, PRRC1, PRRC2A, PRRC2B, PRRC2C, PRRG2, PRRG4,
PRRT1, PRRT1B, PRRT2, PRRT3, PRRT4, PRSS12, PRSS16, PRSS21, PRSS22, PRSS23, PRSS27, PRSS3, PRSS36, PRSS37, PRSS38, PRSS46P, PRSS51, PRSS56, PRSS57, PRSS8, PRTN3, PRUNE1, PRUNE2, PRXL2A, PRXL2B,
PRXL2C, PSAP, PSAT1, PSCA, PSD, PSD2, PSD3, PSD4, PSEN1, PSEN2, PSG11, PSG4, PSG5, PSIP1, PSKH1, PSMA1, PSMA2, PSMA3, PSMA4, PSMA5, PSMA6, PSMA7, PSMB1, PSMB10, PSMB3,
PSMB5, PSMB7, PSMB8, PSMB9, PSMC5, PSMD1, PSMD10, PSMD11, PSMD12, PSMD14, PSMD2, PSMD3, PSMD4, PSMD5, PSMD6, PSMD7, PSMD8, PSMD9, PSME1, PSME2, PSME3, PSME3IP1, PSME4, PSMF1, PSMG1,
PSMG2, PSMG4, PSPC1, PSPH, PSTK, PSTPIP1, PSTPIP2, PTAFR, PTBP1, PTCD1, PTCD2, PTCD3, PTCH1, PTCHD1, PTCHD4, PTDSS1, PTDSS2, PTEN, PTF1A, PTGER1, PTGER2, PTGER4, PTGES3L, PTGFR, PTGIR,
PTGR1, PTGR2, PTGR3, PTGS2, PTHLH, PTK2, PTK2B, PTK6, PTK7, PTMA, PTMS, PTOV1, PTP4A1, PTP4A2, PTPA, PTPDC1, PTPMT1, PTPN11, PTPN12, PTPN14, PTPN2, PTPN21, PTPN23, PTPN4, PTPN5,
PTPN6, PTPN9, PTPRB, PTPRD, PTPRE, PTPRF, PTPRH, PTPRN2, PTPRO, PTPRR, PTPRS, PTPRU, PTRH1, PTS, PTTG1IP, PUM1, PUM2, PURA, PURG, PUS10, PUS7, PUS7L, PUSL1, PVALB, PVALEF,
PWWP2A, PWWP2B, PWWP3A, PXDC1, PXDN, PXDNL, PXK, PXMP2, PXMP4, PXN, PXT1, PXYLP1, PYCARD, PYCR1, PYCR3, PYGB, PYGO1, PYM1, PYROXD1, PYROXD2, PYY, QARS1, QDPR, QKI, QNG1,
QPCT, QPCTL, QRFP, QRSL1, QSOX2, QTMAN, QTRT1, QTRT2, R3HCC1, R3HCC1L, R3HDM1, R3HDM2, R3HDM4, RAB10, RAB11A, RAB11B, RAB11FIP1, RAB11FIP3, RAB11FIP4, RAB12, RAB17, RAB18, RAB19, RAB1B, RAB20,
RAB21, RAB25, RAB26, RAB27A, RAB2A, RAB2B, RAB32, RAB33A, RAB33B, RAB34, RAB35, RAB36, RAB37, RAB38, RAB39A, RAB39B, RAB3A, RAB3B, RAB3C, RAB3D, RAB3GAP2, RAB3IL1, RAB3IP, RAB40B, RAB40C,
RAB4A, RAB4B, RAB5A, RAB5B, RAB5IF, RAB6A, RAB6B, RAB6C, RAB7A, RAB8A, RAB8B, RAB9A, RAB9B, RABAC1, RABEP1, RABEP2, RABEPK, RABGAP1, RABGAP1L, RABGEF1, RABGGTA, RABGGTB, RABIF, RABL2A, RABL3,
RABL6, RAC1, RAC2, RACGAP1, RACK1, RAD1, RAD17, RAD21L1, RAD23A, RAD23B, RAD51, RAD51B, RAD51C, RAD51D, RAD52, RAD54B, RAD54L, RAD9A, RAD9B, RADIL, RAET1E, RAF1, RAG1, RAG2, RAI1,
RAI14, RALA, RALB, RALGAPA1, RALGAPA2, RALGAPB, RALGDS, RALGPS1, RALGPS2, RALY, RALYL, RAMAC, RAMP1, RAN, RANBP17, RANBP2, RANBP3, RANBP6, RANBP9, RANGAP1, RANGRF, RAP1A, RAP1GAP2, RAP1GDS1, RAP2B,
RAPGEF1, RAPGEF3, RAPGEF4, RAPGEF5, RAPGEF6, RAPGEFL1, RARA, RARG, RARRES1, RARS1, RASA2, RASA3, RASA4, RASAL2, RASAL3, RASD2, RASEF, RASGEF1A, RASGEF1B, RASGRF1, RASGRP2, RASGRP3, RASGRP4, RASIP1, RASL10A,
RASL11A, RASL11B, RASL12, RASSF1, RASSF10, RASSF2, RASSF3, RASSF4, RASSF5, RASSF6, RASSF7, RASSF8, RAVER1, RAVER2, RAX, RB1, RB1CC1, RBAK, RBAK-RBAKDN, RBBP4, RBBP5, RBBP7, RBBP8, RBBP8NL, RBCK1,
RBFA, RBFOX2, RBIS, RBKS, RBL1, RBL2, RBM12B, RBM15, RBM15B, RBM18, RBM20, RBM22, RBM23, RBM24, RBM25, RBM26, RBM27, RBM28, RBM3, RBM33, RBM38, RBM39, RBM4, RBM42, RBM45,
RBM47, RBM48, RBM4B, RBM5, RBM6, RBM8A, RBMS1, RBMS3, RBMXL1, RBP1, RBP5, RBP7, RBPJ, RBPJL, RBPMS, RBSN, RBX1, RC3H1, RCAN1, RCAN2, RCAN3, RCBTB1, RCBTB2, RCC2, RCCD1,
RCE1, RCHY1, RCN1, RCN2, RCN3, RCOR1, RCOR2, RDH10, RDH13, RDH14, RDH5, RDH8, RDM1, RDX, RECQL, RECQL4, RECQL5, REEP1, REEP2, REEP6, RELA, RELB, RELCH, RELL1, RELL2,
RELT, REN, RENBP, REPIN1, REPS1, REPS2, RERE, RERG, RESF1, RESP18, REST, RETREG1, RETREG2, RETREG3, RETSAT, REV1, REV3L, REX1BD, REXO1, REXO2, REXO4, REXO5, RFC1, RFC2, RFC4,
RFESD, RFFL, RFK, RFLNA, RFNG, RFPL2, RFT1, RFTN1, RFWD3, RFX2, RFX3, RFX6, RFX7, RFXANK, RFXAP, RGL1, RGL2, RGL3, RGMA, RGMB, RGN, RGP1, RGS10, RGS11, RGS12,
RGS14, RGS16, RGS17, RGS19, RGS2, RGS20, RGS22, RGS3, RGS5, RGS6, RGS9, RGS9BP, RGSL1, RHBDD1, RHBDD2, RHBDD3, RHBDF1, RHBDF2, RHBDL1, RHBDL2, RHBG, RHCE, RHCG, RHEB, RHEX,
RHOB, RHOBTB3, RHOC, RHOD, RHOF, RHOG, RHOT1, RHOT2, RHPN1, RIBC1, RIC1, RIC3, RIC8B, RICTOR, RIDA, RIF1, RIGI, RILP, RILPL1, RILPL2, RIMKLA, RIMKLB, RIMOC1, RIMS1, RIMS2,
RIMS3, RIMS4, RIN1, RIN2, RIN3, RINL, RINT1, RIOK1, RIOX2, RIPK1, RIPK2, RIPK3, RIPK4, RIPOR1, RIPOR2, RIPOR3, RIPPLY3, RIT1, RITA1, RLBP1, RLF, RLN1, RLN2, RLN3, RMC1,
RMDN1, RMDN2, RMDN3, RMI1, RMND1, RMND5A, RMND5B, RMP64, RNASE11, RNASE4, RNASE7, RNASE9, RNASEH1, RNASEH2A, RNASEK-C17orf49, RNASET2, RND1, RND2, RND3, RNF10, RNF103, RNF11, RNF111, RNF112, RNF113A,
RNF114, RNF126, RNF13, RNF138, RNF14, RNF141, RNF144A, RNF144B, RNF145, RNF146, RNF149, RNF150, RNF151, RNF152, RNF157, RNF166, RNF167, RNF175, RNF180, RNF182, RNF185, RNF186, RNF187, RNF19A, RNF19B,
RNF2, RNF207, RNF208, RNF212, RNF212B, RNF213, RNF214, RNF215, RNF216, RNF217, RNF220, RNF222, RNF223, RNF224, RNF225, RNF24, RNF25, RNF31, RNF32, RNF34, RNF38, RNF40, RNF41, RNF43, RNF44,
RNF6, RNF8, RNFT2, RNGTT, RNH1, RNLS, RNPC3, RNPEPL1, RNPS1, RO60, ROBO1, ROBO3, ROBO4, ROCK1, ROCK2, ROGDI, ROMO1, ROPN1, ROPN1B, ROR1, RORA, RORB, RP9, RPA2, RPA3,
RPAIN, RPAP2, RPAP3, RPF2, RPGR, RPGRIP1, RPGRIP1L, RPH3AL, RPIA, RPL10, RPL10A, RPL12, RPL13A, RPL15, RPL17, RPL17-C18orf32, RPL18A, RPL21, RPL22, RPL23, RPL23A, RPL26, RPL26L1, RPL27, RPL27A,
RPL28, RPL29, RPL3, RPL30, RPL34, RPL35, RPL36, RPL37, RPL37A, RPL39, RPL39L, RPL5, RPL6, RPL7, RPL7A, RPL7L1, RPL8, RPL9, RPLP0, RPN1, RPP25L, RPRD1A, RPRM, RPS11, RPS12,
RPS13, RPS14, RPS15, RPS15A, RPS17, RPS18, RPS19BP1, RPS2, RPS20, RPS21, RPS24, RPS25, RPS27, RPS27A, RPS29, RPS4X, RPS5, RPS6, RPS6KA1, RPS6KA3, RPS6KA4, RPS6KA5, RPS6KA6, RPS6KB1, RPS6KB2,
RPS6KL1, RPS7, RPS8, RPS9, RPSA, RPUSD1, RPUSD3, RPUSD4, RRAD, RRAGA, RRAGC, RRAGD, RRAS, RRAS2, RRBP1, RRM1, RRM2, RRM2B, RRP1, RRP12, RRP15, RRP1B, RRP36, RRP7A, RRP8,
RRP9, RRS1, RSAD1, RSAD2, RSBN1, RSBN1L, RSF1, RSL1D1, RSL24D1, RSPH1, RSPH14, RSPH3, RSPH6A, RSPO3, RSPRY1, RSRC1, RSRC2, RTBDN, RTEL1, RTEL1-TNFRSF6B, RTF1, RTF2, RTKN, RTKN2, RTL10,
RTL6, RTN2, RTN3, RTN4, RTN4IP1, RTN4R, RTN4RL1, RTN4RL2, RTP1, RTP5, RTRAF, RTTN, RUBCN, RUFY1, RUFY2, RUFY3, RUFY4, RUNDC1, RUNDC3A, RUNDC3B, RUSC1, RUSC2, RUVBL1, RUVBL2, RWDD1,
RWDD2A, RWDD3, RXFP3, RXRA, RYBP, RYK, RYR3, S100A10, S100A11, S100A16, S100A2, S100A5, S100A6, S100A8, S100PBP, S100Z, S1PR1, S1PR2, S1PR3, S1PR4, S1PR5, SAC3D1, SACK1A, SACK1B, SACK1C,
SACK1D, SACK1E, SACK1F, SACK1G, SACK1H, SACM1L, SACS, SAE1, SAFB, SAFB2, SAG, SALL2, SAMD10, SAMD11, SAMD12, SAMD13, SAMD14, SAMD3, SAMD4A, SAMD4B, SAMD5, SANBR, SAP130, SAP18, SAP25,
SAP30, SAP30BP, SAP30L, SAPCD2, SAR1B, SARAF, SARDH, SARM1, SARNP, SARS2, SART1, SART3, SASS6, SAT1, SATB1, SATB2, SAV1, SAXO1, SAXO2, SAXO5, SAXO6, SBDS, SBF1, SBF2, SBK1,
SBK2, SBK3, SBNO1, SBNO2, SC5D, SCAF1, SCAF4, SCAI, SCAMP1, SCAMP2, SCAMP4, SCAMP5, SCAND1, SCAND3, SCAP, SCARA5, SCARB1, SCARB2, SCD, SCD5, SCFD1, SCFD2, SCG2, SCG3, SCG5,
SCGB1A1, SCGB1D2, SCGB1D4, SCGB2B2, SCGN, SCIN, SCLT1, SCLY, SCMH1, SCML4, SCN1B, SCN2B, SCN3B, SCN4A, SCN4B, SCN5A, SCN8A, SCN9A, SCNM1, SCNN1A, SCNN1D, SCNN1G, SCO2, SCOC, SCP2,
SCPEP1, SCRIB, SCRN2, SCRN3, SCRT1, SCUBE1, SCUBE2, SCX, SCYGR1, SCYL2, SCYL3, SDAD1, SDC1, SDC3, SDCBP2, SDE2, SDF2, SDF2L1, SDF4, SDHAF1, SDHAF2, SDHB, SDHC, SDHD, SDK1,
SDK2, SDR16C5, SDR42E1, SEC11A, SEC11C, SEC13, SEC14L1, SEC14L2, SEC14L5, SEC16A, SEC16B, SEC22A, SEC22B, SEC22C, SEC23B, SEC23IP, SEC24A, SEC24B, SEC24C, SEC24D, SEC31A, SEC61A1, SEC61A2, SEC61B, SEC63,
SECISBP2, SECISBP2L, SECTM1, SEH1L, SEL1L2, SEL1L3, SELENBP1, SELENOF, SELENOH, SELENOI, SELENOM, SELENON, SELENOO, SELENOP, SELENOS, SELENOT, SELENOW, SELPLG, SEMA3A, SEMA3B, SEMA3C, SEMA3D, SEMA3F, SEMA3G, SEMA4B,
SEMA4C, SEMA4D, SEMA4G, SEMA5A, SEMA5B, SEMA6A, SEMA6C, SEMA6D, SEMA7A, SENP1, SENP2, SENP3, SENP5, SEPHS1, SEPSECS, SEPTIN1, SEPTIN10, SEPTIN11, SEPTIN2, SEPTIN3, SEPTIN5, SEPTIN6, SEPTIN7, SEPTIN8, SEPTIN9,
SERAC1, SERBP1, SERF2, SERGEF, SERINC2, SERINC3, SERINC4, SERINC5, SERP1, SERP2, SERPINB1, SERPINB10, SERPINB13, SERPINB2, SERPINB8, SERPINB9, SERPIND1, SERPINE1, SERPINF1, SERPINF2, SERPINI1, SERTAD1, SERTAD2, SESN2, SESN3,
SET, SETBP1, SETD2, SETD3, SETD5, SETD6, SETD7, SETD9, SETDB1, SETDB2, SETX, SEZ6, SEZ6L, SEZ6L2, SF1, SF3A1, SF3A2, SF3A3, SF3B2, SF3B3, SF3B5, SF3B6, SFI1, SFMBT1, SFN,
SFPQ, SFR1, SFRP1, SFRP5, SFSWAP, SFT2D1, SFT2D2, SFT2D3, SFTA2, SFTPC, SFXN2, SFXN4, SFXN5, SGCB, SGCE, SGIP1, SGK1, SGK2, SGK3, SGMS1, SGMS2, SGO1, SGO2, SGPL1, SGPP1,
SGPP2, SGSH, SGSM2, SGSM3, SGTA, SGTB, SH2B1, SH2B2, SH2B3, SH2D2A, SH2D3A, SH2D3C, SH2D4A, SH2D5, SH2D6, SH2D7, SH3BGR, SH3BGRL2, SH3BGRL3, SH3BP1, SH3BP2, SH3BP4, SH3BP5L, SH3D19, SH3GL1,
SH3GL2, SH3GLB2, SH3KBP1, SH3PXD2A, SH3RF1, SH3RF2, SH3RF3, SH3TC1, SH3YL1, SHANK1, SHANK2, SHANK3, SHARPIN, SHB, SHC1, SHC2, SHC3, SHC4, SHCBP1L, SHE, SHF, SHFL, SHISA2, SHISA5, SHISA7,
SHISA8, SHISA9, SHISAL1, SHISAL2A, SHISAL2B, SHKBP1, SHLD2, SHLD3, SHMT1, SHMT2, SHOC2, SHOX2, SHPK, SHROOM1, SHROOM2, SHROOM3, SHTN1, SIAH1, SIDT1, SIGIRR, SIGLEC15, SIGMAR1, SIK2, SIKE1, SIM1,
SIMC1, SIN3A, SINHCAF, SIPA1, SIPA1L1, SIPA1L3, SIRAL1, SIRPA, SIRPB2, SIRT1, SIRT5, SIRT6, SIRT7, SIVA1, SIX1, SIX5, SKA2, SKA3, SKAP1, SKI, SKIC3, SKIC8, SKIL, SKOR1, SKP1
